Organism: Mus musculus
Source: Alliance of Genome Resources disease annotations
Evidence codes: IEA electronic annotation; TAS traceable author statement

Associated genes (1):
- Cyp4v3 (cytochrome P450, family 4, subfamily v, polypeptide 3): implicated, TAS (Cyp4v3<em1Xsu>) PMID:35230417; TAS (Cyp4v3<tm1(KOMP)Vlcg>) PMID:25118264 | implicated via orthology, IEA based on CYP4V2 (Hsa), cyp-31A2 (Cel), cyp-31A3 (Cel)

Disease: Bietti crystalline corneoretinal dystrophy
A retinal degeneration that is characterized by crystals in the cornea, shiny deposits on the retina and progressive atrophy of the retina, choriocapillaris and choroid, has material basis in autosomal recessive inheritance of homozygous or compound heterozygous mutation in the CYP4V2 gene on chromosome 4q35.
Identifier: DOID:0050664
Synonyms: BCD; Bietti's crystalline corneoretinal dystrophy; Bietti's crystalline dystrophy; Bietti Crystalline Dystrophy; Bietti Crystalline Retinopathy; Bietti tapetoretinal degeneration with marginal corneal dystrophy
Parent terms: is a corneal dystrophy; is a retinal disease; is a retinal degeneration
